# regulation of dna biosynthetic process

Organism: Homo sapiens
Source: Harmonizome dataset GO Biological Process Annotations 2015
Set type: biological process

Any process that modulates the frequency, rate or extent of DNA biosynthetic process. (Gene Ontology, GO_2000278)

Genes (40):
- ACD (ACD shelterin complex subunit and telomerase recruitment factor)
- ACVRL1 (activin A receptor like type 1)
- ADIPOQ (adiponectin, C1Q and collagen domain containing)
- ANKRD1 (ankyrin repeat domain 1)
- ARRB2 (arrestin beta 2)
- BMPR2 (bone morphogenetic protein receptor type 2)
- CDKN1A (cyclin dependent kinase inhibitor 1A)
- CERS1 (ceramide synthase 1)
- CHEK1 (checkpoint kinase 1)
- DACH1 (dachshund family transcription factor 1)
- DNAJC2 (DnaJ heat shock protein family (Hsp40) member C2)
- DUSP1 (dual specificity phosphatase 1)
- FGFR4 (fibroblast growth factor receptor 4)
- GDF2 (growth differentiation factor 2)
- GJA1 (gap junction protein alpha 1)
- GREM1 (gremlin 1, DAN family BMP antagonist)
- GRHL2 (grainyhead like transcription factor 2)
- HGF (hepatocyte growth factor)
- KLF4 (KLF transcription factor 4)
- MEN1 (menin 1)
- MYC (MYC proto-oncogene, bHLH transcription factor)
- NOX4 (NADPH oxidase 4)
- PAK3 (p21 (RAC1) activated kinase 3)
- PARM1 (prostate androgen-regulated mucin-like protein 1)
- PDGFA (platelet derived growth factor subunit A)
- PDGFB (platelet derived growth factor subunit B)
- PDGFRB (platelet derived growth factor receptor beta)
- PIF1 (PIF1 5'-to-3' DNA helicase)
- PINX1 (PIN2 (TERF1) interacting telomerase inhibitor 1)
- PML (PML nuclear body scaffold)
- POT1 (protection of telomeres 1)
- PPARG (peroxisome proliferator activated receptor gamma)
- PRKD2 (protein kinase D2)
- RGCC (regulator of cell cycle)
- SH2B1 (SH2B adaptor protein 1)
- SRC (SRC proto-oncogene, non-receptor tyrosine kinase)
- TERF1 (telomeric repeat binding factor 1)
- TFDP1 (transcription factor Dp-1)
- TOM1L1 (target of myb1 like 1 membrane trafficking protein)
- WRAP53 (WD repeat containing antisense to TP53)

Link: http://amigo.geneontology.org/amigo/term/GO:2000278
